MMP1 (Homo sapiens): relations recorded in curated interaction databases

MMP1 interacts with ACAN (HPRD) [PMID 8216228]; ATF1 (BIND) [PMID 15806162]; ATF2 (BIND) [PMID 15546613]; BCAN (BioGRID/HPRD) [PMID 10986281]; BCL3 (BIND) [PMID 15829968]; BSG (BioGRID/HPRD) [PMID 10706100]; CCL13 (HPRD) [PMID 12149192]; CCL2 (HPRD) [PMID 12149192]; CCL7 (HPRD) [PMID 12149192]; CD44 (HPRD) [PMID 11381077]; CGAS (BioGRID) [PMID 30471916]; CHUK (BIND) [PMID 15494311, 15808510]; CMA1 (HPRD) [PMID 8027075]; COL2A1 (HPRD) [PMID 8609233]; CREB1 (BIND) [PMID 15806162]; CREBBP (BIND) [PMID 15808510]; CSNK2A1 (BioGRID) [PMID 36736316]; CSNK2A2 (BioGRID) [PMID 36736316]; CSNK2A3 (BioGRID) [PMID 36736316]; CTNNB1 (BIND) [PMID 15592430, 15829968]; E2F1 (BIND) [PMID 11799067, 15574337]; E2F2 (BIND) [PMID 15574337]; E2F3 (BIND) [PMID 15574337]; E2F4 (BIND) [PMID 11799067, 15525513, 15782160]; ELK1 (BIND) [PMID 15806162].
MMP1 interacts with EP300 (BIND) [PMID 15494311]; ERBB2 (BIND) [PMID 15380516]; ERCC3 (BIND) [PMID 15893730]; ESR1 (BIND) [PMID 15808510]; ESX1 (BIND) [PMID 15897875]; F2R (BIND/IntAct/BioGRID) [PMID 15707890, 25241761]; GTF2B (BIND) [PMID 15897875]; H3-4 (BIND) [PMID 15494311]; HDAC3 (BIND) [PMID 15494311, 15829968]; IFI35 (BIND) [PMID 15380516]; IGFBP3 (HPRD) [PMID 7523391]; IKBKB (BIND) [PMID 15494311]; ITGA2 (BioGRID/HPRD) [PMID 11359774, 11359786]; JUN (BIND) [PMID 15546613, 15806162]; KAT5 (BIND) [PMID 15829968]; KLF2 (BIND) [PMID 15735666]; MAP3K1 (BIND) [PMID 15829968]; MBD1 (BIND) [PMID 14633992]; MBD2 (BIND) [PMID 14633992]; MBD3 (BIND) [PMID 14633992]; MECP2 (BIND) [PMID 14633992]; MED1 (BIND) [PMID 15989967]; MMP7 (HPRD) [PMID 7896811]; MYC (BIND) [PMID 15856024]; MYCN (BIND) [PMID 15660126].
MMP1 interacts with NCOA3 (BIND) [PMID 15808510]; NCOR1 (BIND) [PMID 15829968]; NCOR2 (BIND) [PMID 15494311]; NEK4 (IntAct/BioGRID) [PMID 25798074]; NFKB1 (BIND) [PMID 15494311, 15829968]; ORC2 (BIND) [PMID 15910003]; PIAS2 (BIND) [PMID 15580267]; POLR2A (BIND) [PMID 15565158, 15808510, 15829968, 15899964]; RB1 (BIND) [PMID 15716956]; RBL2 (BIND) [PMID 15525513]; RELA (BIND) [PMID 15494311, 15652748, 15660126]; RUVBL1 (BIND) [PMID 15829968]; RUVBL2 (BIND) [PMID 15829968]; SERPINA3 (HPRD) [PMID 1311327]; SERPINB13 (BIND) [PMID 15829968]; SOX8 (IntAct/BioGRID) [PMID 21988832]; SP1 (BIND) [PMID 11988536]; SRF (BIND) [PMID 15806162]; STAT3 (BioGRID) [PMID 25219839]; TAB2 (BIND) [PMID 15829968]; TAF1 (BIND) [PMID 15899964, 15988478]; TFPI (HPRD) [PMID 10859319]; TIMP1 (DIP/BioGRID/HPRD) [PMID 9063449]; TNFSF11 (HPRD) [PMID 10224132]; UBE2D1 (BIND) [PMID 15494311].
MMP1 interacts with XRCC5 (BIND) [PMID 15910003]; YWHAE (BIND) [PMID 15494311]; ZBTB17 (BIND) [PMID 15856024]; ZBTB33 (BIND) [PMID 15543138].